protein tyrosine kinase activity (GO:0004713)
Caenorhabditis elegans, WormEnrichr library GO Molecular Function AutoRIF Predicted zscore

Set type: genes predicted for the term from their co-expression with genes already linked to it

Genes (200):
myrf-2, hpk-1, F53B3.5, ptp-3, mig-38, dip-2, fmil-1, aex-3, unc-53, F33G12.6, dpy-23, M02E1.1, F52G3.1, ceh-20, pqn-65, syd-2, egl-27, C35E7.4, Y39G10AR.11, chd-7, cnt-2, din-1, hst-3.2, igcm-3, bed-2,
nsy-1, plx-1, F54C8.6, K09F5.6, dys-1, zoo-1, snx-27, ncam-1, frm-7, lron-11, bug-1, pkn-1, kal-1, F26F12.3, apa-2, mig-10, cdh-3, sdn-1, egl-30, ncx-3, mig-15, atf-6, C17H11.6, dpy-21, kpc-1,
sup-26, daf-19, sam-10, epg-7, cam-1, grdn-1, elks-1, chd-3, rpm-1, vab-1, F10G8.8, ttx-1, C05A9.2, sax-3, fmi-1, lrk-1, ptp-1, gap-2, W06H8.6, sma-1, ten-1, syg-1, crb-1, spat-3, dep-1,
lin-59, shn-1, pha-4, ajm-1, ddr-1, ebax-1, tol-1, cls-3, scd-1, cfi-1, rig-1, R03H10.2, ZK287.1, toca-1, zag-1, src-1, cdh-4, hda-4, cbp-1, unc-70, mab-20, lrch-1, madd-2, olrn-1, jmjd-3.1,
T09B4.5, dpy-27, sor-1, lin-66, ddr-2, C06B8.7, set-19, hmr-1, sdc-3, jac-1, grk-1, nhl-3, let-19, Y43F8C.3, lin-14, daf-1, F57A8.1, hlb-1, ttyh-1, F46H5.4, set-16, tag-278, unc-51, ssl-1, aat-3,
sea-2, K10C3.4, pac-1, unc-5, C16H3.3, syg-2, wdfy-3, let-526, unc-73, sma-9, lrp-2, lgl-1, mec-8, W03G11.4, ldb-1, vab-3, plx-2, zfh-2, afd-1, F47G4.4, rga-9, F39C12.1, dlg-1, C52B9.8, osg-1,
baz-2, pqn-80, vab-15, unc-34, nlr-1, arrd-4, magi-1, miz-1, atg-2, ogt-1, coh-1, syd-1, Y75B8A.6, F14B4.1, attf-4, tln-1, unc-84, anoh-2, unc-33, frm-5.1, daf-3, Y67D8C.9, R04E5.8, gei-4, nhr-4,
zfp-1, dsh-1, pqn-41, gei-8, spc-1, Y64G10A.7, sup-37, fln-2, wnk-1, dpy-22, mtm-5, ced-11, ptrn-1, lit-1, slo-1, efn-4, gogo-1, toe-4, unc-44, lin-17, mbk-2, cdh-1, dgn-1, alg-1, bet-2
